Organism: Homo sapiens
Source: Harmonizome dataset PFOCR Pathway Figure Associations 2024
Set type: pathway
Association: protein-pathway associations extracted from figures in published literature
Measurement: association by literature curation

Genes (11):
ATF3, BCR, BLNK, BTK, CD79A, CD79B, PLCG2, RELA, STAT3, SYK, TRAF6

Gene set: PMC10931536__F4
Selected epigenetic changes and host-virus interactions perpetrated by EBV nuclear antigens and latent membrane proteins (Pathway Figure Optical Character Recognition, )
Study: PMC10931536
Link: https://pfocr.wikipathways.org/figures/PMC10931536__F4.html
